Relations of Homo sapiens KRTAP2-2 in curated interaction databases, through Pathway Commons

KRTAP2-2 interacts with DDX24 (BioGRID) [PMID 35864588].